Organism: Homo sapiens
Source: Harmonizome dataset HMDB Metabolites of Enzymes
Set type: metabolite
Association: protein-metabolite associations by manual literature curation
Measurement: association by literature curation

Genes (34):
- APOA1 (apolipoprotein A1)
- APOA4 (apolipoprotein A4)
- APOA5 (apolipoprotein A5)
- APOB (apolipoprotein B)
- APOC3 (apolipoprotein C3)
- APOE (apolipoprotein E)
- CD36 (CD36 molecule (CD36 blood group))
- CEL (carboxyl ester lipase)
- CES1 (carboxylesterase 1)
- CETP (cholesteryl ester transfer protein)
- CPT1A (carnitine palmitoyltransferase 1A)
- CPT1B (carnitine palmitoyltransferase 1B)
- CPT2 (carnitine palmitoyltransferase 2)
- DGAT1 (diacylglycerol O-acyltransferase 1)
- DGAT2 (diacylglycerol O-acyltransferase 2)
- LIPA (lipase A, lysosomal acid type)
- LIPC (lipase C, hepatic type)
- LIPE (lipase E, hormone sensitive type)
- LIPF (lipase F, gastric type)
- LIPG (lipase G, endothelial type)
- LPL (lipoprotein lipase)
- MGLL (monoglyceride lipase)
- MOGAT1 (monoacylglycerol O-acyltransferase 1)
- MOGAT2 (monoacylglycerol O-acyltransferase 2)
- MOGAT3 (monoacylglycerol O-acyltransferase 3)
- MTTP (microsomal triglyceride transfer protein)
- P4HB (prolyl 4-hydroxylase subunit beta)
- PLB1 (phospholipase B1)
- PNLIP (pancreatic lipase)
- PNLIPRP1 (pancreatic lipase related protein 1)
- PNLIPRP2 (pancreatic lipase related protein 2 (gene/pseudogene))
- PNPLA3 (patatin like domain 3, 1-acylglycerol-3-phosphate O-acyltransferase)
- PNPLA4 (patatin like domain 4, phospholipase and triacylglycerol lipase)
- SLC27A1 (solute carrier family 27 member 1)

Gene set: TG(20:1(11Z)/20:0/20:3n6)
Link: http://www.hmdb.ca/metabolites/HMDB50383
